microRNA set: GATC
Species: Homo sapiens
Database: miEAA, NPInter mature

microRNAs (13):
- hsa-miR-520c-3p
- hsa-miR-520e-3p
- hsa-miR-302e
- hsa-miR-302c-3p
- hsa-miR-494-3p
- hsa-miR-302a-3p
- hsa-miR-302d-3p
- hsa-miR-372-3p
- hsa-miR-520b-3p
- hsa-miR-302b-3p
- hsa-miR-373-3p
- hsa-miR-520a-3p
- hsa-miR-520d-3p
